Organism: Homo sapiens
Source: GenCC gene-disease validity submissions

Genes (5):
- FZD5 (frizzled class receptor 5): supportive (autosomal dominant, Orphanet) PMID:26908622
- ACTG1 (actin gamma 1): supportive (autosomal dominant, Orphanet) PMID:28493397
- SALL2 (spalt like transcription factor 2): supportive (autosomal dominant, Orphanet) PMID:24412933
- PAX6 (paired box 6): supportive (autosomal dominant, Orphanet) PMID:12721955 PMID:16604056
- ABCB6 (ATP binding cassette subfamily B member 6 (LAN blood group)): supportive (autosomal dominant, Orphanet) PMID:22226084

Disease: coloboma of iris
Identifier: MONDO:0020356
